Phenotype: Reduced erythrocyte inosine triphosphatase activity
Species: Homo sapiens
Database: Human Phenotype Ontology gene annotations
Description: Activity or concentration of inosine triphosphate pyrophosphohydrolase (EC 3.6.1.19) in red blood cells below the lower limit of normal.
Identifier: HP:6000511
Parent terms: is a Abnormal erythrocyte enzyme concentration or activity

Genes with this phenotype in their diseases (1):
- ITPA (inosine triphosphatase): inosine triphosphatase deficiency (OMIM:613850, 6/6)
